TG(15:0/18:3(6Z,9Z,12Z)/18:3(6Z,9Z,12Z))
Homo sapiens, Harmonizome dataset HMDB Metabolites of Enzymes

Link: http://www.hmdb.ca/metabolites/HMDB43439
Set type: metabolite
Association: protein-metabolite associations by manual literature curation
Measurement: association by literature curation

Genes (34):
- APOB (apolipoprotein B)
- APOC3 (apolipoprotein C3)
- LIPA (lipase A, lysosomal acid type)
- LIPC (lipase C, hepatic type)
- PNLIP (pancreatic lipase)
- CEL (carboxyl ester lipase)
- DGAT1 (diacylglycerol O-acyltransferase 1)
- MOGAT1 (monoacylglycerol O-acyltransferase 1)
- DGAT2 (diacylglycerol O-acyltransferase 2)
- SLC27A1 (solute carrier family 27 member 1)
- CES1 (carboxylesterase 1)
- PNPLA3 (patatin like domain 3, 1-acylglycerol-3-phosphate O-acyltransferase)
- LPL (lipoprotein lipase)
- MOGAT3 (monoacylglycerol O-acyltransferase 3)
- CD36 (CD36 molecule (CD36 blood group))
- LIPF (lipase F, gastric type)
- MGLL (monoglyceride lipase)
- P4HB (prolyl 4-hydroxylase subunit beta)
- PNLIPRP1 (pancreatic lipase related protein 1)
- CPT1A (carnitine palmitoyltransferase 1A)
- APOA5 (apolipoprotein A5)
- APOA4 (apolipoprotein A4)
- PNLIPRP2 (pancreatic lipase related protein 2 (gene/pseudogene))
- MOGAT2 (monoacylglycerol O-acyltransferase 2)
- CETP (cholesteryl ester transfer protein)
- PLB1 (phospholipase B1)
- APOE (apolipoprotein E)
- CPT1B (carnitine palmitoyltransferase 1B)
- PNPLA4 (patatin like domain 4, phospholipase and triacylglycerol lipase)
- LIPG (lipase G, endothelial type)
- APOA1 (apolipoprotein A1)
- CPT2 (carnitine palmitoyltransferase 2)
- LIPE (lipase E, hormone sensitive type)
- MTTP (microsomal triglyceride transfer protein)
